Set: maternal effect lethal emb WBPhenotype:0000052
Species: Caenorhabditis elegans
Database: WormEnrichr library Phenotypes WormBase 2018
Set type: genes associated with a phenotype

Genes (177):
air-1, ama-1, amo-1, amo-2, amo-4, amo-5, amo-6, amo-7, amo-8, amo-9, aph-1, aph-2, apx-1, atl-1, bed-3, cap-2, car-1, ced-9, coq-1, cta-2, cup-5, cyn-4, daam-1, dhc-1, dif-1,
dif-2, dli-1, dmo-1, dmo-2, dmo-3, dmo-5, dmo-6, dmo-7, dmo-8, ego-4, ego-5, emb-30, emb-40, emb-46, emb-47, emb-48, emb-49, emb-50, emb-52, emb-53, emb-57, emb-60, emb-61, emb-62, emb-67,
emb-85, epg-8, erm-1, glp-1, gpa-16, gut-4, H20J04.6, hus-1, ife-3, inx-1, ketn-1, klp-18, lat-1, let-118, let-133, let-286, let-33, let-337, let-348, let-38, let-418, let-444, let-445, let-447, let-459,
let-466, let-471, let-5, let-502, let-515, let-589, let-711, let-725, let-99, lin-40, lit-1, lsy-22, lsy-25, mar-1, mdt-18, mei-1, mei-2, mel-1, mel-10, mel-11, mel-12, mel-13, mel-14, mel-16, mel-17,
mel-18, mel-20, mel-22, mel-23, mel-24, mel-25, mel-26, mel-3, mel-31, mel-32, mel-4, mel-46, mel-5, mel-7, mel-8, mel-9, mett-10, mex-1, mex-3, mig-14, mix-1, mog-2, mog-3, mog-4, mog-5,
mom-1, mom-2, mom-4, mom-5, nath-10, nop-1, npp-5, oma-1, ooc-1, ooc-2, ooc-3, pam-1, par-1, par-2, par-3, par-4, par-5, par-6, pen-2, pho-1, pie-1, pop-1, rab-6.1, rad-51, rad-54.L,
rfc-3, rib-2, rsa-1, sem-5, skn-1, skn-4, src-1, sud-1, sup-17, tat-5, tim-1, tofu-6, top-2, tyms-1, unc-37, unc-62, utx-1, vps-41, Y53F4B.40, zhp-3, zim-1, zim-3, zyg-1, zyg-10, zyg-11,
zyg-13, zyg-9
